Gata6 (GATA binding protein 6) (part 2 of 2)
Mus musculus, UniBind robust binding sites

Method: ChIP-seq peaks with a well-placed motif match, within 1000 bases of a transcription start site; from most of the collection's experiments

Genes with a site, most supported first, continued:
Gm25579, Mylpf, Tbc1d10b, Zfp553, Fbxl19, Gm21974, Vkorc1, Bag3, Gm23847, Dhx32, Mki67, 9430038I01Rik, Gm9358, Paox, Ifitm1, Taldo1, Ap2a2, Syt8, Mrgpre, Gm44930, Fgf3, Tpcn2, Snapc2, Ccl25, Elavl1,
ENSMUSG00000108941, Ing1, ENSMUSG00000081163, Vps36, Thsd1, Smim19, Slc20a2, Nsd3, 2310008N11Rik, Gm45489, ENSMUSG00000109869, ENSMUSG00000110116, ENSMUSG00000110321, ENSMUSG00000092685, Cfap97, Stox2, 1700061N14Rik, Wwc2, Sh3rf1, ENSMUSG00000109879, Klhl2, Slc18a1, Gm25661, Lpar2, Gatad2a,
Isyna1, Abhd8, Pgls, Isx, Ednra, Gm8077, ENSMUSG00000082136, Gm18001, Dnajb1, Rnaseh2a, ENSMUSG00000110386, Mir8110, Gm45643, Herpud1, Gm15890, Cdh5, Gm29682, Gm45843, Ces2g, Cbfb, Pskh1, Gm45752, Dpep2nb, Cyb5b, Wwp2,
ENSMUSG00000080396, Gm45747, Map1lc3b, Banp, Gm27011, Snai3, Gm45893, ENSMUSG00000090118, Ntpcr, Gm45876, ENSMUSG00000088580, Gm26100, Gm32856, Gm20416, Phxr4, Sesn3, Endod1, Amotl1, Gm50491, Zfp872, Rp9, Gm31013, Tmem45b, Gm27163, Chek1,
Or8b8, Gramd1b, Gm36799, Nherf4, Nlrx1, Mpzl2, Gm47596, Plet1, 2310030G06Rik, Fdx1, Cul5, Gm16124, ENSMUSG00000074284, Neil1, ENSMUSG00000103486, Gramd2a, 9230112J17Rik, Uaca, Rab11a, Hacd3, Ciao2a, Snx1, Anxa2, Gm6018, Gm36948,
Tmod3, Cdc50a, 4930429F24Rik, Zfp949, Zic1, Gm25417, Stag1, Gm28548, Rbm15b, Gm17040, Ifrd2, Gm16343, Traip, Uba7, Qrich1, Gm49209, Ip6k2, Gm23034, Ccrl2, Rbms3, Gm17396, ENSMUSG00000094677, Plcd1, Slc22a13b, Eif1b,
D830035M03Rik, ENSMUSG00000111816, 5830454E08Rik, Gm39456, Gm47069, Gm47097, Gm26797, 1110059G10Rik, Kif15, Gm47159, ENSMUSG00000110834, Plp2, Wdr45, Gm45208, Otud5, Hdac6, Wdr13, Rbm3, Rbm3os, Mid1ip1, Ddx3x, Uxt, A230072C01Rik, Upf3b, Hprt1,
Plac1, Atp11c, Fmr1nb, Flna, ENSMUSG00000015290, Slc10a3, Ikbkg, Fam3a, Eda2r, Foxo4, Nono, Cysltr1, Gla, Hnrnph2, Morf4l2, BC065397, Trap1a, Fgd1, ENSMUSG00000080394, Gm23786, Rbbp7, Sox17, Gm37587, Mrpl15, Mybl1,
Gm15818, Tram2, Smap1, Zfp451, Dst, Gm37146, Arid5a, Fer1l5, Ankrd39, ENSMUSG00000089767, ENSMUSG00000103531, Map4k4, Gulp1, Coq10b, ENSMUSG00000103030, Mars2, Btf3-ps17, Satb2, Als2, Gm26813, Gm973, Nbeal1, ENSMUSG00000088973, Gm29641, Rpe,
Gm25832, Ikzf2, Abca12, Cdk5r2, A630095N17Rik, Dnajb2, Gm5257, Gm26263, ENSMUSG00000099561, Agfg1, ENSMUSG00000093782, Ccl20, Mir6353, ENSMUSG00000091806, Gm28627, Pde6d, Cops7b, Gm28375, Ugt1a7c, Ugt1a6b, ENSMUSG00000098368, Per2, Asb1, Twist2, Hdac4,
Ankmy1, Dtymk, Gm28404, Serpinb5, Serpinb8, Gm28282, Rnu4atac, ENSMUSG00000107722, 3830432H09Rik, Tmem177, ENSMUSG00000101791, Ikbke, ENSMUSG00000099959, Ctse, Gm19461, Zbed6, Zc3h11a, Gm38140, Phlda3, Gm36938, Gm37759, ENSMUSG00000103594, Gm43544, Rgs13, Gm47996,
Niban1, Dhx9, Npl, Gm28286, Gm29441, Gm29282, ENSMUSG00000077419, Gm36975, Mir199a-2, Vamp4, Sele, Selp, Nme7, Blzf1, ENSMUSG00000103383, Pou2f1, Gm26665, Mir6347, Mgst3, Pbx1, Hsd17b7, 3110045C21Rik, Spata46, Mpz, Sdhc,
Tomm40l, Dedd, Alyref2, ENSMUSG00000094668, Igsf8, Ifi211, Ifi202b, Or10aa1, Gm24405, ENSMUSG00000103636, Coq8a, H3f3a, H3f3aos, Aida, Brox, Gm38108, Slc30a10, Gm2061, Flvcr1, Spata45, Nenf, Ints7, Dtl, A130010J15Rik, Gm16897,
ENSMUSG00000089392, Gm21781, Esr1, Fbxo5, Katna1, Sash1, Gm26674, Adgb, Gm24343, Gm48844, Txlnb, Gm20655, Perp, Tnfaip3, Bclaf1, ENSMUSG00000069713, ENSMUSG00000097107, Sgk1, Rps12, Gm23130, Gm15271, Ptprk, Rnf146, Gm30698, Tube1,
Fam229b, Cd24a, Gm34481, ENSMUSG00000075162, Crybg1, Gm35028, Prdm1, Nus1, Gm36595, Gcc2, Mcu, ENSMUSG00000071280, Hk1os, Srgn, Gm48023, ENSMUSG00000112813, Zwint, Gm47094, Specc1l, Cabin1, Ddt, Slx9, Itgb2, Trappc10, ENSMUSG00000112021,
Gm47015, Bsg, Fgf22, Misp, Arid3a, ENSMUSG00000095615, Arhgap45, Midn, Fam174c, Pwwp3a, Ndufs7, Gm15122, Rps15, 2310011J03Rik, Reep6, ENSMUSG00000089228, Csnk1g2, Gadd45b, Map2k2, Zfr2, Pip5k1c, Tjp3, Mfsd12, Sirt6, Hcfc2,
Txnrd1, Bpifc, Fbxo7, ENSMUSG00000097692, ENSMUSG00000054027, Dram1, Chpt1, Scyl2, 1500026H17Rik, Gm47591, Fgd6, Vezt, Gm49628, Tmcc3, Gm48509, ENSMUSG00000112480, Lrriq1, Gm48377, Phlda1, Gm30262, Tspan8, 4930423D24Rik, Yeats4, Gm48772, Lyz1,
ENSMUSG00000112081, Cpm, Ifng, Gm49751, Ifngas1, Mirlet7i, ENSMUSG00000112237, Slc16a7, Mbd6, Arhgap9, ENSMUSG00000086499, Stat6, Ptges3, Nabp2, Smarcc2, Erbb3, ENSMUSG00000087111, Drg1, Tcn2, Sf3a1, Gm11961, Snora9, Snhg15, Upp1, Meis1,
Cep68, Aftph, Fam161a, ENSMUSG00000088010, Ahsa2, 1700030C12Rik, Gm47279, ENSMUSG00000084769, Gm12094, Eml6, ENSMUSG00000087474, Il9r, Spdl1, Gm12165, Havcr2, Timd2, Trim7, Cdk2ap1rt, Mgat1, ENSMUSG00000092894, Sqstm1, Canx, N4bp3, D930048N14Rik, ENSMUSG00000093006,
Vdac1, Leap2, Septin8, Rad50, Mir7671, Atox1, ENSMUSG00000086933, Faxdc2, Sh3bp5l, Zfp672, Zfp39, ENSMUSG00000086063, Iba57, Mrpl55, 2610507I01Rik, 2310033P09Rik, ENSMUSG00000072898, Wnt3a, ENSMUSG00000108457, Tom1l2, Prpsap2, Specc1, Adora2b, Tvp23b, Zkscan6,
ENSMUSG00000055134, Ctc1, Borcs6, ENSMUSG00000072809, Vamp2, 9130213A22Rik, Trp53, Mpdu1, Mir1934, Senp3, Gps2, Ctdnep1, Elp5, Bcl6b, Arrb2, Tm4sf5, Gp1ba, Spag7, Pimreg, ENSMUSG00000084599, ENSMUSG00000082405, Trpv3, Rap1gap2, Cluh, Gm24211,
Git1, Abhd15, Flot2, Fam222b, Mir7653, Rpl23a, ENSMUSG00000065676, Snord4a, Slc46a1, Nlk, Wsb1, Mir193a, Myo1d, Heatr6, Hnf1b, Ggnbp2, Znhit3, ENSMUSG00000088136, Ppm1d, Bcas3os2, Mir21a, ENSMUSG00000095969, ENSMUSG00000098925, ENSMUSG00000105115, Rnf43,
ENSMUSG00000085972, Mks1, Gm23507, Scpep1os, Scpep1, ENSMUSG00000085798, Mmd, Tom1l1, Utp18, Mbtd1, Hoxb9, Mrpl10, Lrrc46, Gm11592, Mrpl45, ENSMUSG00000085586, ENSMUSG00000093004, B230217C12Rik, Grb7, Gsdma, Smarce1, Krt23, Krtap9-5, Gm12348, Acly,
Psme3, Tmem106a, Tmub2, Grn, Arhgap27, ENSMUSG00000085733, Cyb561, Strada, Tex2, Gm11715, ENSMUSG00000099630, ENSMUSG00000080530, Cpsf4l, Fdxr, Nup85, Tmem94, Recql5, Acox1, Ten1, Sphkos, Pgs1, Cyth1, ENSMUSG00000085059, Sgsh, Slc26a11,
Chmp6, Tepsin, Ndufaf8, ENSMUSG00000085636, Oxld1, Ccdc137, Pcyt2, Cbr2, Dus1l, Asxl2, 1110002L01Rik, Rhob, ENSMUSG00000098314, E2f6, Iah1, Klf11, ENSMUSG00000113745, Gm9368, Immp2l, Gm47431, Brms1l, Fkbp3, 1700083H02Rik, ENSMUSG00000084463, Gm39473,
Sgpp1, ENSMUSG00000073000, Susd6, Gm47941, Med6, Gm48242, Gm47681, Papln, Zfp410, Gm47484, ENSMUSG00000113940, Esrrb, ENSMUSG00000088403, Tmem63c, Pomt2, Gm48873, ENSMUSG00000086689, Kcnk13, Gm10433, Gm48296, Ppp4r3a, D130020L05Rik, Lgmn, Ddx24, Ifi27l2b,
Serpina3f, Serpina3h, Serpina3i, Cyp46a1, Degs2, ENSMUSG00000089509, ENSMUSG00000097451, Wdr20, Tnfaip2, 5033406O09Rik, ENSMUSG00000097476, Pacs2, ENSMUSG00000103300, ENSMUSG00000088797, ENSMUSG00000114030, 1700016G22Rik, Klf6, Pfkp, Gm2544, B3galnt2, Gm18856, Inhba, Gm5628, Trim27, Gpx5,
Zscan12, H3c10, H4c12, H2bc12, H2ac12, ENSMUSG00000104608, C230035I16Rik, H4c6, H2bc8, H2ac8, ENSMUSG00000104771, H3c4, ENSMUSG00000105924, H2bc6, ENSMUSG00000080741, Cmah, ENSMUSG00000084788, Gm34639, Cdkal1, Gm25043, Gm22126, Rpp40, Gm48746, ENSMUSG00000100022, ENSMUSG00000114828,
Adtrp, Gm47597, Ranbp9, ENSMUSG00000112983, Nup153, ENSMUSG00000089131, Tpmt, Kdm1b, Dek, ENSMUSG00000114681, Rnf144b, Gm37238, Fgd3, Simc1, Faf2, Slc34a1, Gm35333, Gm3604, ENSMUSG00000095876, Fbp2, ENSMUSG00000113257, Fancc, Cdc14b, 1810034E14Rik, Uqcrb,
Ramacl, Zfp738, Slc6a3, Clptm1l, ENSMUSG00000086743, Cox7c, Atg10, Serinc5, ENSMUSG00000114056, Fam169a, Map1b, Gm26559, Kdg4, Gm41043, ENSMUSG00000114717, Gm47849, 3110015C05Rik, ENSMUSG00000086092, Arl15, Gm47776, Gm9098, ENSMUSG00000114532, Gm8416, Gm48370, Nudt13,
Anxa7, Ndst2, Kat6b, Gm26660, Gm32307, Slmap, Gm48004, Gm48003, Ankrd28, 3425401B19Rik, Gm28651, Gm49024, Gm17940, Gpr15lg, Gm22469, Sh2d4b, Mat1a, Gnpnat1, Cnih1, Gm10371, Gm49132, Ktn1, Osgep, Apex1, Traj5,
ENSMUSG00000076928, Ajuba, Cdh24, Gm17606, Acin1, 1700123O20Rik, Ltb4r2, Sap18, Mir3077, Rcbtb1, Cdadc1, Trim13, Ctsb, Pinx1, Egr3, Tsc22d1, 1700108F19Rik, Mtrf1, ENSMUSG00000093684, Bora, Mzt1, Uchl3, Gm48937, ENSMUSG00000115800, Dock9,
Card6, Rpl37, Ttc33, ENSMUSG00000087532, Nup155, Gm49276, ENSMUSG00000115607, Gm49296, Rida, Pop1, Nipal2, Gm41307, Gm49077, 2310043O21Rik, ENSMUSG00000095297, Pkhd1l1, Gm36677, Efr3a, ENSMUSG00000116289, Gm6569, ENSMUSG00000100880, Ly6e, Gm29126, Naprt, Zfp623,
Iqank1, Eppk1, Sharpin, Maf1, Foxh1, Zfp7, Gm49527, C1qtnf6, Cdc42ep1, Eif3l, Pla2g6, Cby1, Atf4, Mrtfa, Gm49502, Tspo, Cdpf1, ENSMUSG00000089680, Brd1, Dennd6b, Sco2, Chkb, ENSMUSG00000079242, Gm44502, D030018L15Rik,
4833422M21Rik, Pced1b, Amigo2, Rpap3, Rapgef3, Asb8, Ccnt1, ENSMUSG00000091050, Lmbr1l, Prpf40b, Gm25897, Slc11a2, Gm5475, Acvrl1, Krt8, Gm36026, Itgb7, Slc61a1, Sp1, Prr13, Itga5, Vasn, Septin12, Ppl, Gm11172,
Mrtfb, Ube2v2, Spidr, Fgd4, Ube2l3, Hic2, Gm49573, Dgcr8, 2510002D24Rik, Gm28539, Liph, Dnajb11, Tbccd1, Gm30505, St6gal1, Gm46545, Trp63, Gm26834, Atp13a3, Xxylt1, Gm49736, Snx4, 4932412D23Rik, Gtpbp8, Phldb2,
ENSMUSG00000116969, Nfkbiz, Zbtb11, ENSMUSG00000102101, Pcnp, Tomm70a, Col8a1, Vgll3, 8030451O07Rik, ENSMUSG00000116885, Tiam1, Mrap, Urb1, Erg, Serac1, Gtf2h5, Chd1, Gm5165, Riok2, Gm53028, Zfp820, Gm7805, Zfp946, Bicdl2, Cldn6,
Elob, Gm25092, ENSMUSG00000095266, Kctd5, ENSMUSG00000094175, Mlst8, Msrb1, Jmjd8, Rhot2, Rab11fip3, Pdia2, Smim29, ENSMUSG00000116884, Ilrun, ENSMUSG00000087693, Kctd20, ENSMUSG00000117080, Stk38, Gm20161, Cmtr1, Gm50000, Gm30571, Cyp4f17, Cyp4f15, Actl9,
Zbtb22, Ring1, Mir219a-1, Gm26940, Mir219c, Psmb8, Ppt2, Gm20460, Hspa1b, ENSMUSG00000096022, Prrc2a, Gm17705, Atp6v1g2, Nfkbil1, H2-Q2, Flot1, 9130008F23Rik, Clic5, Mymx, Vegfa, Tbc1d5, Efhb, Pot1b, Khsrp, C3,
Gm49862, Fer, A930002H24Rik, Man2a1, Washc1, ENSMUSG00000117053, Tgif1, Gm9320, Gm22858, Lclat1, E330032C10Rik, Rasgrp3, Rmdn2, Galm, Sos1, Gm19696, Prepl, Camkmt, Pigf, Cript, 0610012D04Rik, Epcam, Gm38109, Svil, Zfp438,
Arhgap12, Usp14, Dsg3, Garem1, Zfp24, Proc, Mir6361, Gm6052, Cdc25c, ENSMUSG00000097755, Hspa9, Slc23a1, Cystm1, Pcdhgc3, Diaph1, Fchsd1, Gnpda1, Sh3rf2, Trim36, ENSMUSG00000095541, Eno1b, Dmxl1, Srfbp1, Cep120, Gm50366,
Zfp608, Gm4221, Phax, Aldh7a1, Synpo, Slc6a7, Grpel2, 2700046A07Rik, Gm23581, Nedd4l, Gm50115, Mppe1, Rnmt, Mims1, ENSMUSG00000064706, Cxxc1, ENSMUSG00000118311, ENSMUSG00000118294, Haus1, Pstpip2, Slc14a1, Slc66a2, ENSMUSG00000088143, Gm31265, Gm50421,
Cndp2, Cyb5a, Socs6, Mrpl21, Ighmbp2, LOC132660285, Mus81, Tigd3, Plcb3, Rom1, Incenp, ENSMUSG00000118100, Gm50324, ENSMUSG00000080659, Rab3il1, Fads3, ENSMUSG00000064032, Pfpl, Zfp91, Lpxn, Gm44505, Or5b24, Gnaq, Mir496b, Gm50276,
Gm23238, Gm50202, Anxa1, ENSMUSG00000053279, Smarca2, Kcnv2, Gm50373, Dkk1, Cstf2t, Sgms1, Atad1, Lipk, Lipm, Btaf1, Myof, Lcor, Scd2, Scd1, Mir6405, Mrpl43, Twnk, Btrc, ENSMUSG00000114673, Oga, Armh3,
4930505N22Rik, Actr1a, Sufu, Borcs7, Neurl1a, Mxi1, Gm50394, Ccdc186, Pdzd8, Cacul1, Upf2, Gm37881, Gm13357, Tubb4b, Slc34a3, Tprn, Cacfd1, Gm32316, Ak1, Sh2d3c, Niban2, Gm13523, Phf19, Stom, Ptgs1,
Pdcl, Rc3h2, Gm13474, Zeb2, Zeb2os, Wdsub1, Dhrs9, Fastkd1, Sp3os, ENSMUSG00000052371, Pde1a, Nckap1, ENSMUSG00000081801, ENSMUSG00000099206, Ssrp1, P2rx3, Kbtbd4, Ndufs3, Mdk, 4930527A07Rik, Bdnf, Gm45346, Nop10, Emc7, Pak6,
Knl1, Itpka, Tyro3, Cdan1, Shf, Sppl2a, Ap4e1, Chchd5, ENSMUSG00000085485, Il1bos, ENSMUSG00000081888, Cds2, Gpcpd1, Jag1, Btbd3, Tasp1, A930019D19Rik, Gm14120, Cstdc2, Acss1, Defb36, 1700030C14Rik, ENSMUSG00000082318, Itch, Pigu,
Ncoa6, Mipep-ps, Procr, Cnbd2, Scand1, Gm14224, Aar2, Rab5if, Rpn2, Mroh8, Src, Mafb, Mybl2, Rbpjl, Sys1, Slc9a8, Gid8, Arfgap1, Col20a1, Tpd52l2, Uckl1os, ENSMUSG00000085702, Kcnmb2, 4930419G24Rik, ENSMUSG00000064834,
ENSMUSG00000105297, Gm37854, Naa15, Maml3, Aadac, 4931440P22Rik, Gm37078, ENSMUSG00000102914, ENSMUSG00000103718, Nmd3, Fnip2, 4930589L23Rik, Gm37971, Rusc1, Jtb, Chtop, S100a14, S100a2, ENSMUSG00000077085, Pglyrp3, Sprr2d, Sprr2g, Sprr1b, Sprr1a, Lce1f,
Crct1, ENSMUSG00000057829, ENSMUSG00000076037, Snx27, ENSMUSG00000084058, Pip5k1a, Gabpb2, Setdb1, Golph3l, Gm42671, Ciart, Wars2, A230001M10Rik, Sike1, Nras, Inka2, ENSMUSG00000104835, Strip1, ENSMUSG00000078604, Eps8l3, ENSMUSG00000089664, ENSMUSG00000087357, Gm12500, Gm22942, Wdr47,
Vav3, Sass6, Trmt13, Palmd, 4930455H04Rik, F3, Gm43823, ENSMUSG00000057359, Mir760, ENSMUSG00000105057, Usp53, Gm43009, Gm43697, Cfi, H2az1, ENSMUSG00000105676, Trmt10a, Gbp3, Lmo4, Rpf1, ENSMUSG00000106515, Dnajb4, Chchd7, Fam110b, Sdcbp,
Asph, ENSMUSG00000092724, Gm11827, Virma, Pip4p2, Tmem64, Ripk2, Parail, Nkain3, Casp8ap2, Pm20d2, Platr9, Mob3b, C9orf72, ENSMUSG00000084828, Aptx, Dnaja1, Mir207, Kif24, Nudt2, Ccl27a, Atosb, Tpm2, ENSMUSG00000085351, Hrct1,
Spaar, Clta, Zcchc7, Grhpr, 1700055D18Rik, Frmpd1os, Trmt10b, Slc25a51, Shb, Gm23746, ENSMUSG00000083735, Fktn, Gm22300, Tmem245, Ptpn3, Ptgr1, Ugcg, ENSMUSG00000083979, Ptbp3, ENSMUSG00000046145, Inip, Orm3, Atp6v1g1, Tnfsf15, Tnc,
ENSMUSG00000086293, ENSMUSG00000085931, Mysm1, ENSMUSG00000086251, Atg4c, Gm12899, 4930522H14Rik, Cmpk1, Gm24045, Stil, Nsun4, ENSMUSG00000108127, Slc6a9, Nfyc, ENSMUSG00000087307, Ndufs5, Mtf1, CK137956, Ptp4a2, 1700003M07Rik, Pef1, Taf12, Snora44, ENSMUSG00000064949, Snora16a,
Snhg12, ENSMUSG00000105911, Phactr4, Atp5if1, Gm12999, Xkr8, Smpdl3b, Rpa2, Fam76a, Cnksr1, Paqr7, Srrm1, Srsf10, Cela3b, Usp48, Pink1, ENSMUSG00000098364, Tmco4, Aldh4a1, Crocc, Kazn, Pramel12, Zfp987, Zfp992, Zfp534,
ENSMUSG00000094320, ENSMUSG00000086949, Pik3cd, H6pd, Ssu72, Ccnl2, Mir200a, Mir429, AW011738, ENSMUSG00000093279, Cfap69, Crot, ENSMUSG00000099209, Gm37153, Sema3a, Cd36, Phtf2, Tmem60, Rsbn1l, Rint1, Tomm7, Abcb8, Agap3, ENSMUSG00000104190, Asb10,
Kmt2c, Gm43141, Xrcc2, Insig1, Il6, Tyms, Cgref1, Gm43660, Gm10463, Plb1, Ppp1cb, Maea, ENSMUSG00000106834, Fam193a, Add1, Mir7036b, Hgfac, Gm16015, Gm36017, Pi4k2b, Tbc1d1, Gm15823, Ube2k, Gm42725, N4bp2,
ENSMUSG00000106978, ENSMUSG00000084108, Limch1, Tmprss11f, Grsf1, Cox18, Ankrd17, Ereg, ENSMUSG00000094938, Shroom3, Gm33370, Gm33100, Bmp2k, Gm9484, Cops4, ENSMUSG00000087786, ENSMUSG00000104684, Spp1, Gm42793, ENSMUSG00000106438, Rps15a-ps5, Tmed5, Dr1, Fgfrl1, Gm35315,
Chfr, Ankle2, ENSMUSG00000104970, Gm17122, Ankrd13a, 4930515G01Rik, ENSMUSG00000094377, ENSMUSG00000096243, ENSMUSG00000081282, Pxn, Cit, Srrm4, Gm42853, Taok3, Pebp1, Fbxo21, ENSMUSG00000088085, ENSMUSG00000082365, Oas3, Gm43069, Gm42656, Arpc3, P2rx4, Rhof, Lrrc43,
Clip1, Gm43797, Gm42980, Nipsnap2, Kctd7, Tmem248, Gm6598, Mir3965, Lat2, ENSMUSG00000107322, Gm50473, Tmem120a, Styxl1, Mdh2, Gm3054, ENSMUSG00000106466, Muc3a, Gm43012, Epo, Gnb2, ENSMUSG00000090873, Mospd3, ENSMUSG00000105408, Gm43494, Get4,
Iqce, Zdhhc4, ENSMUSG00000089889, Tmem130, Trrap, Zkscan5, Gm9710, 4930573C15Rik, Slc46a3, Ubl3, Katnal1, Gm15411, Gm44250, Gm20619, Glcci1, Coxfa4, Tmem106b, Smim30, 1110019D14Rik, Gm4876, Hyal4, ENSMUSG00000043340, Snd1, Garin1b, Atp6v1f,
Ahcyl2, ENSMUSG00000087846, Cpa4, Gm13833, Mkln1, Mkln1os, Chchd3, Cald1, Wdr91, Slc23a4, Trim24, Zc3hav1l, Zc3hav1, Fmc1, Luc7l2, Rab19, Arhgef5, Gm44731, Rny1, Gimap3, Gsdme, Osbpl3, ENSMUSG00000085412, ENSMUSG00000098537, ENSMUSG00000085696,
Znrf2, Avl9, Kbtbd2, ENSMUSG00000108080, Gng12, ENSMUSG00000053442, Gm44052, Gm22425, Igkv14-130, Igkv1-117, Spmip9, Gm1070, Rmnd5a, Rnf103, Polr1a, Ptcd3, ENSMUSG00000108371, Vamp5, ENSMUSG00000079511, Ccdc142, Ino80b, Dctn1, ENSMUSG00000108780, Tet3, Zfp638,
Gm43954, Gm43955, Rab11fip5, Cct7, Pradc1, Dusp11, 4930553P18Rik, ENSMUSG00000101655, Aak1, 2610306M01Rik, Bmp10, Aplf, E230015B07Rik, Rab7, Aldh1l1, Arl8b, Mtmr14, Gm44199, Sec13, Atg7, ENSMUSG00000082474, ENSMUSG00000042087, Hnrnpf, Gm43863, Fxyd4,
Zfp248, Dcp1b, Lrtm2, Wnt5b, Wnk1, Ninj2, Apobec1, Grcc10, Rnu7, Ptms, Zfp384, Ing4, Gm44597, Cd9, ENSMUSG00000101162, Ferry3, ENSMUSG00000056771, Gm21893, Gm15987, ENSMUSG00000098359, BC064078, Klra2, Styk1, Borcs5, Gprc5a,
Emp1, ENSMUSG00000088409, Atf7ip, Gm44140, Gm44013, Golt1b, Bhlhe41, Itpr2, Tm7sf3, Med21, 4930479D17Rik, Stk38l, Mrps35, Ccdc91, ENSMUSG00000072660, Ergic2, 4732416N19Rik, ENSMUSG00000107526, ENSMUSG00000081335, Speer9-ps1, Leng9, Cdc42ep5, Ncr1, Gm36371, Zfp78,
Zbtb45, Trim28, Lig1, Zswim9, Nop53, ENSMUSG00000093249, Psg16, Psg27, Mark4, Gemin7, Gm16184, Smg9, Lypd3, Rps19, Arhgef1, Itpkc, Gm44641, Ltbp4, Gm20479, Sertad3, Akt2, Map3k10, Zfp60, Fbl, ENSMUSG00000109015,
Zfp36, Gm44710, Pak4, Samd4b, 2200002D01Rik, Zfp420, Rbm42, Pdcd2l, Gm12756, Cebpg, Gm22203, Pop4, Gm28453, Zfp976, Gm9266, ENSMUSG00000088439, Emc10, Garin5a, Scaf1, Prrg2, Kash5, Dkkl1, Slc6a16, Ntf5, ENSMUSG00000076036,
ENSMUSG00000109602, Gm45629, Tmem86a, Gm14377, Zdhhc13, Prmt3, ENSMUSG00000093170, E030018B13Rik, ENSMUSG00000108620, Mtmr10, Gm45212, Fan1, Tjp1, Gm44753, ENSMUSG00000086628, Gm44688, 1700011C11Rik, Gm44645, Kif7, Pex11a, Wdr93, Furin, Gm20744, Gm45838, Abhd17c,
ENSMUSG00000097016, ENSMUSG00000109341, Picalm, 2310010J17Rik, Gm45222, Tenm4, Mir6394, ENSMUSG00000089259, C230038L03Rik, Capn5, ENSMUSG00000097749, Arrb1, ENSMUSG00000081359, Mir139, Anapc15, Lrrc51, Or51a7, ENSMUSG00000083248, ENSMUSG00000073908, Or2ag1b, Cyb5r2, Dennd2b, Zfp143, ENSMUSG00000073867, Adm,
ENSMUSG00000106046, Gm45355, Sox6, Plekha7, Gm45155, Dcun1d3, Slc68a2, Cdr2, Aqp8, Kdm8, Xpo6, Nupr1, Ppp4c, Tmem219, Zfp747, Zfp764l1, Zfp689, B130055M24Rik, Gm39090, Zfp668, Zfp646, Plekha1, Cdcp3, Gm45501, Uros,
Bccip, Ptpre, 5830432E09Rik, Ppp2r2d, Mapk1ip1, Pwwp2b, Adam8, Sirt3, Psmd13, Rnh1, Irf7, Sct, B230206H07Rik, Cd151, Igf2, Igf2os, Tspan32, Kcnq1ot1, Gm23297, Nap1l4, ENSMUSG00000073778, Fadd, Arhgef18, Pex11g, Evi5l,
Map2k7, Gm49320, Gm44786, Defb6, Gm21769, Atp7b, Alg11, Mrps31, Ap3m2, ENSMUSG00000054822, Golga7, Gm45412, Zmat4, Gm45164, Adam5, Star, Ash2l, Kcnu1, Ubxn8, Gm26978, Dctn6, Leprotl1, Saraf, AI429214, Mtus1,
Asah1, Ccdc110, Acsl1, Galntl6, Tll1, ENSMUSG00000087266, Zfp869, Tm6sf2, Hapln4, Arrdc2, Eps15l1, Gm45779, Slc35e1, ENSMUSG00000097000, Slc10a7, Gm8079, Ndufb7, Dcaf15, Podnl1, Gm26887, Trmt1, Nacc1, Calr, ENSMUSG00000087685, Prdx2,
Get3, Gpt2, Cnep1r1, Aktip, Rpgrip1l, Fto, Nup93, Gm15889, Arl2bp, Adgrg3, Gm45731, Ces2f, Tradd, Fbxl8, Mir3108, Exosc6, Glg1, Znrf1, Zfp1, Tmem170, Gabarapl2, Kars1, Terf2ip, Gm30052, Gan,
Zdhhc7, A130014A01Rik, Mir7687, 1700030M09Rik, Gm45833, Cyba, Spg7, Gm45865, Cog2, Sprtn, Exoc8, Egln1, Gm10717, Kbtbd3, Msantd4, Mmp27, AV064505, Cep57, Vstm5, Olfm2, Raver1, ENSMUSG00000086016, ENSMUSG00000111497, Slc44a2, Gm39302,
Dnm2, Zfp809, Anln, Herpud2, Gm29642, Septin7, Arhgap32, Ets1, Gm26787, Zfp202, Ubash3b, Trim29, ENSMUSG00000110808, Usp2, Hyou1, ENSMUSG00000111088, Gm47186, Phldb1, Gm47239, Gm48840, Tmprss4, Tmprss13, Pafah1b2, Apoc3, 4931429L15Rik,
Gm22805, Gm31816, ENSMUSG00000111570, Sdhd, Timm8b, ENSMUSG00000099213, Npat, Atm, Gm36940, Gm47175, Gm47237, Snx33, ENSMUSG00000110930, Man2c1, Man2c1os, Cyp1a1, Arid3b, Stra6, Gm47676, Anp32a, Dpp8, Herc1, Lactb, Mir3109, Myzap,
ENSMUSG00000077821, Gm27231, Sack1b, ENSMUSG00000111423, Gm2087, Gm37307, Elovl4, Ibtk, ENSMUSG00000103715, Gm38091, ENSMUSG00000056418, Pxylp1, Faim, Pccb, Acp3, Hyal2, Gm9917, 4930447F24Rik, Amt, ENSMUSG00000106208, Nradd, Lrrc2, Ltf, Slc22a14, Ano10,
Gm47126, Gm47128, Zfp445, Cdcp1, Ppp2r3d, Mir500, Ppp1r3f, Porcn, Gm14636, Btg1c, Gm14565, Gm14648, Bcorl1, Pls3, Pola1, Spin4, Asb12, Gm14809, Gm26992, Gm14860, Rlim, 2810403D21Rik, Pof1b, Tceal8, ENSMUSG00000083053,
Rbm41, Prps1, Gm53027, Acsl4, Capn6, ENSMUSG00000105967, Vcf2, Fam120c, A230072E10Rik, Gm15153, Gm15201, Tmsb4x
